# peptidase activator activity

Organism: Dictyostelium discoideum
Source: Gene Ontology annotations
Aspect: molecular function
Evidence codes: IBA biological aspect of ancestor; IEA electronic annotation

Binds to and increases the activity of a peptidase.

Genes annotated directly (1):
- psmE4 (proteasome activator complex subunit 4): enables, IEA; IBA

Further genes annotated to more specific terms (4):
- adrm1-2 (adhesion regulating molecule family protein)
- psmE3 (proteasome activator 28 subunit)
- adrm1-1 (adhesion regulating molecule family protein)
- DDB_G0281319 (hypothetical protein)

Identifier: GO:0016504
Parent terms: is a enzyme activator activity; is a peptidase regulator activity
Child terms with annotated genes: deubiquitinase activator activity (1); endopeptidase activator activity (3)
